# endochondral bone morphogenesis

Organism: Mus musculus
Source: Gene Ontology annotations
Aspect: biological process
Evidence codes: IEA electronic annotation; IGI genetic interaction; IMP mutant phenotype; ISS sequence or structural similarity

The process in which bones are generated and organized as a result of the conversion of initial cartilaginous anlage into bone.

Genes annotated directly (10):
- Carm1 (coactivator-associated arginine methyltransferase 1): acts upstream of or within, IMP PMID:19725955
- Dspp (dentin sialophosphoprotein): acts upstream of or within, IMP PMID:26972716
- Ext2 (exostosin glycosyltransferase 2): acts upstream of or within, IGI with Ext1 PMID:21310272
- Col2a1 (collagen, type II, alpha 1): involved in, IEA
- Bmpr1b (bone morphogenetic protein receptor, type 1B): involved in, ISS
- Col3a1 (collagen, type III, alpha 1): involved in, IMP PMID:17960558; IEA
- Ext1 (exostosin glycosyltransferase 1): acts upstream of or within, IGI with Ext2 PMID:21310272; IMP PMID:21310272; IMP PMID:29545125
- Sox9 (SRY (sex determining region Y)-box 9): acts upstream of or within, IMP PMID:11371614
- Bmpr2 (bone morphogenetic protein receptor type 2): involved in, ISS
- Enpp1 (ectonucleotide pyrophosphatase/phosphodiesterase 1): involved in, IMP PMID:22359666

Further genes annotated to more specific terms (65):
Fgf18 Trpv4 Trip11 Gusb Bmp6 Mef2d Bpnt2 Hoxd11 Comp Sik3 Smpd3 Runx2 Mef2c Col1a1 Col13a1 Alpl Tgfbr2 Mmp14 Mmp13 Galnt3 Nppc Stc1 Col9a1 Scx Creld2
Csgalnact1 Atf2 Tlr4 Zmpste24 Phospho1 Matn1 Cer1 Pex7 Poc1a Hoxa11 Fosl2 Thbs1 Dlx5 Bmp4 Nab1 Rarg Tmem119 Scube2 Ctdspl2 Nfix Col10a1 Hspg2 Cst5 Ift80 Shox2
Cbs Thbs3 Gnas Npr2 Ihh Rara Serpinh1 Col27a1 Nab2 Axin2 Inppl1 Rarb Pthlh Mmp16 Foxc1

Identifier: GO:0060350
Parent terms: is a bone morphogenesis
Child terms with annotated genes: endochondral ossification (40); cartilage development involved in endochondral bone morphogenesis (41)
